Organism: Mus musculus (genes given as human orthologs)
Source: Harmonizome dataset MPO Gene-Phenotype Associations
Set type: phenotype
Association: gene-phenotype associations from phenotyping studies of knockout mice
Measurement: association by various assays depending on phenotype

Genes (24):
- CACNA1H (calcium voltage-gated channel subunit alpha1 H)
- IL6ST (interleukin 6 cytokine family signal transducer)
- TRPM1 (transient receptor potential cation channel subfamily M member 1)
- TRPM7 (transient receptor potential cation channel subfamily M member 7)
- HCN2 (hyperpolarization activated cyclic nucleotide gated potassium and sodium channel 2)
- DPP6 (dipeptidyl peptidase like 6)
- SCN11A (sodium voltage-gated channel alpha subunit 11)
- CACNB3 (calcium voltage-gated channel auxiliary subunit beta 3)
- BACE1 (beta-secretase 1)
- NALCN (sodium leak channel, non-selective)
- KCNA5 (potassium voltage-gated channel subfamily A member 5)
- CACNA1B (calcium voltage-gated channel subunit alpha1 B)
- CACNA2D1 (calcium voltage-gated channel auxiliary subunit alpha2delta 1)
- PTPRE (protein tyrosine phosphatase receptor type E)
- KCNA2 (potassium voltage-gated channel subfamily A member 2)
- CHRNA3 (cholinergic receptor nicotinic alpha 3 subunit)
- ARPP21 (cAMP regulated phosphoprotein 21)
- KCNIP3 (potassium voltage-gated channel interacting protein 3)
- SLC8A3 (solute carrier family 8 member A3)
- GNAO1 (G protein subunit alpha o1)
- KCND2 (potassium voltage-gated channel subfamily D member 2)
- GLRA1 (glycine receptor alpha 1)
- CACNA1E (calcium voltage-gated channel subunit alpha1 E)
- CACNA1A (calcium voltage-gated channel subunit alpha1 A)

Gene list: abnormal channel response
anomalies in the electrophysiological recordings from ion channels (Mammalian Phenotype Ontology, MP_0003484)
Link: http://www.informatics.jax.org/searches/Phat.cgi?id=MP:0003484
